Regulator (lncRNA or gene): KMT2A (lysine methyltransferase 2A)
Species: Homo sapiens
Database: LncTarD

Positively regulated targets (1):
- HOTAIR (HOX transcript antisense RNA): Breast cancer, transcriptional regulation, cancer progression(+); PMID 23375982
